Organism: Homo sapiens
Source: miEAA, miRTarBase mature

microRNAs (9):
hsa-miR-1203 hsa-miR-335-5p hsa-miR-3940-3p hsa-miR-4418 hsa-miR-497-3p hsa-miR-509-3-5p hsa-miR-509-5p hsa-miR-6715a-3p hsa-miR-6856-3p

microRNA set: NPAS1
